Phenotype: utilization of carbon source: increased (L-sorbose)
Species: Candida albicans SC5314
Database: Candida Genome Database phenotype annotations
Parent terms: is a utilization of carbon source: increased

Genes whose perturbation gives this phenotype (2):
- BMH1 (14-3-3 family protein): null, heterozygous diploid, classical genetics PMID:15197733
- SOU1 (Sou1p): overexpression, aneuploid, classical genetics PMID:33836061
